Organism: Homo sapiens
Source: Enrichr library OMIM Disease
Set type: genes associated with a disease
Resource: http://www.omim.org/downloads

Genes (14):
CELIAC10, CELIAC11, CELIAC12, CELIAC13, CELIAC2, CELIAC5, CELIAC6, CELIAC7, CELIAC8, CELIAC9, CTLA4, HLA-DQA1, HLA-DQB1, MYO9B

Gene list: celiac disease
